Organism: Danio rerio
Source: Alliance of Genome Resources curated wild-type expression
Aspect: zebrafish anatomy

Genes expressed here (31):
- ppargc1a (peroxisome proliferator-activated receptor gamma, coactivator 1 alpha): (Segmentation:26+ somites, RNA in situ) PMID:30475208
- slc12a3 (solute carrier family 12 member 3): (Segmentation:26+ somites, RNA in situ) PMID:39723241; (Segmentation:26+ somites, RNA in situ) PMID:21761484; 26 more
- atp1a1a.4 (ATPase Na+/K+ transporting subunit alpha 1a, tandem duplicate 4): (Hatching:Long-pec, RNA in situ) PMID:30394875; (Pharyngula:Prim-5, RNA in situ) PMID:30394875
- hnf1ba (HNF1 homeobox Ba): (Hatching:Long-pec, RNA in situ) PMID:30394875; (Pharyngula:Prim-5, RNA in situ) PMID:31160420
- cldn8.1 (claudin 8.1): (Hatching:Long-pec, RNA in situ) PMID:25460834; (Segmentation:26+ somites, RNA in situ) PMID:25460834; 2 more
- kcnj1a.1 (potassium inwardly rectifying channel subfamily J member 1a, tandem duplicate 1): (Hatching:Long-pec, RNA in situ) PMID:17953490
- kcnj16a (potassium inwardly rectifying channel subfamily J member 16a): (Hatching:Long-pec, RNA in situ) PMID:34558132; (Pharyngula:Prim-5, RNA in situ) PMID:34558132
- kl (klotho): (Pharyngula:Prim-5, RNA in situ) PMID:22885518
- kcnj8 (potassium inwardly rectifying channel subfamily J member 8): (Larval:Protruding-mouth, RNA in situ) PMID:34558132; (Hatching:Long-pec, RNA in situ) PMID:34558132
- slc12a1 (solute carrier family 12 member 1): (Pharyngula:Prim-5, RNA in situ) PMID:25542995
- ret (ret proto-oncogene receptor tyrosine kinase): (Pharyngula:Prim-5, RNA in situ) PMID:17953490; (Pharyngula:Prim-5, RNA in situ) PMID:23720234; 2 more
- emx1 (empty spiracles homeobox 1): (Segmentation:26+ somites, RNA in situ) PMID:30575756
- tjp2b (tight junction protein 2b (zona occludens 2)): (Pharyngula:Prim-25, RNA in situ) PMID:25460834
- gata3 (GATA binding protein 3): (Segmentation:26+ somites, RNA in situ) PMID:39723241; (Hatching:Long-pec, RNA in situ) PMID:17953490; 1 more
- clcnk (chloride voltage-gated channel K): (Larval:Protruding-mouth, RNA in situ) PMID:22848617; (Segmentation:26+ somites, RNA in situ) PMID:21761484; 4 more
- tfap2a (transcription factor AP-2 alpha): (Pharyngula:Prim-5, RNA in situ) PMID:31160420
- ppp1r1b (protein phosphatase 1, regulatory (inhibitor) subunit 1B): (Hatching:Long-pec, RNA in situ) PMID:28656378
- tbx2a (T-box transcription factor 2a): (Pharyngula:Prim-5, RNA in situ) PMID:36551976; (Segmentation:26+ somites, RNA in situ) PMID:27840199; 1 more
- tbx2b (T-box transcription factor 2b): (Segmentation:26+ somites, RNA in situ) PMID:30575756; (Segmentation:26+ somites, RNA in situ) PMID:27840199; 1 more
- oclna (occludin a): (Segmentation:20-25 somites, RNA in situ) PMID:25460834; (Segmentation:26+ somites, RNA in situ) PMID:25460834
- pax8 (paired box 8): (Pharyngula:Prim-5, RNA in situ) PMID:23160512
- cdh17 (cadherin 17, LI cadherin (liver-intestine)): (Pharyngula:Prim-15, RNA in situ) PMID:30394875; (Segmentation:20-25 somites, RNA in situ) PMID:30394875; 9 more
- stc1l (stanniocalcin 1, like): (Pharyngula:Prim-15, RNA in situ) PMID:34666023
- oclnb (occludin b): (Segmentation:20-25 somites, RNA in situ) PMID:25460834
- tjp2a (tight junction protein 2a (zona occludens 2)): (Segmentation:26+ somites, RNA in situ) PMID:25460834
- soul2 (heme-binding protein soul2): (Pharyngula:Prim-5, RNA in situ) PMID:21440679; (Pharyngula:Prim-25, RNA in situ) PMID:21440679; 1 more
- pax2a (paired box 2a): (Pharyngula:Prim-5, RNA in situ) PMID:17953490; (Pharyngula:Prim-5, RNA in situ) PMID:23160512; 1 more
- epcam (epithelial cell adhesion molecule): (Hatching:Long-pec, RNA in situ) PMID:30394875; (Pharyngula:Prim-25, RNA in situ) PMID:30394875; 1 more
- mecom (MDS1 and EVI1 complex locus): (Segmentation:26+ somites, RNA in situ) PMID:21761484; (Segmentation:26+ somites, RNA in situ) PMID:30575756; 5 more
- slc4a2a (solute carrier family 4 member 2a): (Pharyngula:Prim-5, RNA in situ) PMID:18787069; (Pharyngula:Prim-5, RNA in situ) PMID:17953490; 2 more
- soul4 (heme-binding protein soul4): (Pharyngula:Prim-25, RNA in situ) PMID:21440679; (Pharyngula:Prim-5, RNA in situ) PMID:21440679

Structure: pronephric distal late tubule
Portion of the pronephric duct (or tubule as described by Wingert et al, 2007) which is just posterior to the distal early tubule.
Identifier: ZFA:0001624
Synonyms: distal late tubules
Parent terms: is a anatomical entity; is a duct; part of pronephric duct
